second tier layer of breeding tubercle
Danio rerio, Alliance of Genome Resources curated wild-type expression

Cell layer that lies underneath the superficial layer of the breeding tubercle.  Characterized by tight junctions within the layer.

Identifier: ZFA:0005794
Parent terms: is a portion of tissue; part of breeding tubercle
Aspect: zebrafish anatomy

Genes expressed here (1):
- tgm1 (transglutaminase 1, K polypeptide): (Adult, RNA in situ) PMID:24415949
